Organism: Xenopus tropicalis
Source: Gene Ontology annotations
Aspect: biological process
Evidence codes: IBA biological aspect of ancestor; IEA electronic annotation

Genes annotated directly: acts upstream of or within, IEA (4):
cnn2, cnn1, cnn3, lmo7

Genes annotated directly: involved in, IBA (20):
epb41l4b rock2 epb41l2 epb41 myh7b frmd3 alkbh4 LOC100493774 myh11 rock1 frmd5 epb41l3 dmpk epb41l4a myo18b cdc42bpb epb41l1 LOC100497498 epb41l5 cdc42bpa

Further genes annotated to more specific terms (44):
- mybph (myosin binding protein H)
- fhod3 (formin-like 3)
- actn1 (actinin alpha 1)
- nrap (nebulin related anchoring protein)
- tnfaip1 (TNF alpha induced protein 1)
- rhoa (ras homolog family member A)
- neurl2 (neuralized E3 ubiquitin protein ligase 2)
- snx25 (sorting nexin 25)
- nebl (nebulette)
- myom2 (myomesin 2)
- krt8 (keratin 8, gene 1)
- tnnt2 (troponin T2, cardiac type)
- rtkn (rhotekin)
- tnnt1 (troponin T1, slow skeletal type)
- acta1 (actin, alpha 1, skeletal muscle)
- iqgap2 (IQ motif containing GTPase activating protein 2)
- tmod2 (tropomodulin 2)
- csrp2 (cysteine and glycine rich protein 2)
- myl9 (myosin light chain 9)
- phactr1 (phosphatase and actin regulator 1)
- pgm5 (phosphoglucomutase 5)
- itgb5 (integrin subunit beta 5)
- mybpc3 (myosin binding protein C3)
- flii (FLII actin remodeling protein)
- ctnnd1 (catenin delta 1)
- ttn (titin)
- tcap (titin-cap)
- iqgap1 (IQ motif containing GTPase activating protein 1)
- myom3 (myomesin 3)
- csrp1 (cysteine and glycine rich protein 1)
- tmod3 (tropomodulin 3)
- csrp3 (cysteine and glycine rich protein 3)
- fam171a1 (family with sequence similarity 171 member A1)
- iqgap3 (IQ motif containing GTPase activating protein 3)
- tnnt3 (troponin T3, fast skeletal type)
- lmod2 (leiomodin 2)
- myom1 (myomesin 1)
- lmod3 (leiomodin 3)
- anln (anillin, actin binding protein)
- mybpc2 (myosin binding protein C2)
- XB5889096 (myosin-binding protein C, fast-type-like)
- mylk3 (myosin light chain kinase 3)
- cul3 (cullin 3)
- mybpc1 (myosin binding protein C1)

GO term: actomyosin structure organization
A process that is carried out at the cellular level which results in the assembly, arrangement of constituent parts, or disassembly of cytoskeletal structures containing both actin and myosin or paramyosin. The myosin may be organized into filaments.
Identifier: GO:0031032
Synonyms: actomyosin organization; actomyosin structure organisation
Parent terms: is a actin cytoskeleton organization
Child terms with annotated genes: myofibril assembly (33); stress fiber assembly (6); actomyosin contractile ring organization (5); sarcomere organization (19); sarcomerogenesis (1)
